Organism: Rattus norvegicus
Source: Gene Ontology annotations
Aspect: biological process
Evidence codes: ISO sequence orthology; ISS sequence or structural similarity

Genes annotated directly (1):
- Ubiad1 (UbiA prenyltransferase domain containing 1): involved in, ISS

Genes annotated directly: acts upstream of or within, ISO (4):
Ccm2, Gpx1, Heg1, Vezf1

Further genes annotated to more specific terms (56):
Abcb1b, Afdn, Agt, Amotl2, Arhgef26, Cdh5, Cldn1, Cldn3, Cldn5, Clic4, Cnmd, Col12a1, Col18a1, Cul3, Dmd, Dsp, Ezr, F11r, F2rl1, Fasn, Foxp3, Hapln2, Hoxa13, Hpse, Icam1,
Id1, Ift88, Kctd10, Magi1, Marveld2, Met, Mir874, Msn, Myadm, Myd88, Notch4, Pde2a, Pde4d, Pecam1, Plod3, Ppp1r16a, Ppp1r16b, Ptprs, Rap1a, Rap1b, Rap2c, Rapgef1, Rapgef2, Rapgef3, Rdx,
Robo4, Sox18, Stc1, Tjp1, Tjp2, Tnmd

GO term: endothelial cell development
The progression of an endothelial cell over time, from its formation to the mature structure.
Identifier: GO:0001885
Parent terms: is a epithelial cell development; part of endothelial cell differentiation
Child terms with annotated genes: endothelial cell morphogenesis (18); establishment of blood-nerve barrier (4); establishment of endothelial barrier (37)
